Relations of Homo sapiens SLIT1-AS1 in curated interaction databases, through Pathway Commons

SLIT1-AS1 interacts with APP (BioGRID) [PMID 21832049].